Compounds and their targets, DrugCentral
Organism: Rattus norvegicus

modafinil: Slc6a3 (pKi 5.6; transporter); NET (pIC50 4.19; transporter)
clobenztropine: Slc6a3 (pKi 7.52; transporter)
fluvoxamine: Slc6a4 (inhibitor; pKi 8.19; transporter); Sigmar1 (pKi 7.44; membrane receptor)
fenfluramine: Slc6a4 (pEC50 6.97; transporter)
etryptamine: Slc6a4 (pEC50 7.63; transporter); Slc6a3 (pEC50 6.63; transporter); Slc6a2 (pEC50 6.19; transporter)
milnacipran: Slc6a4 (pIC50 7.33; transporter); Slc6a3 (pIC50 4.43; transporter); NET (pIC50 7.52; transporter)
duloxetine: Slc6a4 (pKi 10.09; transporter); Slc6a3 (pIC50 6.43; transporter); NET (pKi 8.52; transporter)
viloxazine: Slc6a4 (pKi 4.78; transporter); Slc6a3 (pKi 4.32; transporter); Slc6a2 (pKi 6.77; transporter)
reboxetine: Slc6a4 (pKi 6.3; transporter); Slc6a2 (pKi 7.86; transporter); NET (pKi 9.16; transporter)
mazindol: Slc6a4 (pKi 6.61; transporter); Slc6a3 (pKd 8.06; transporter); Slc6a2 (pKi 9.1; transporter)
indalpine: Slc6a4 (pKi 8.7; transporter)
escitalopram: Slc6a4 (pKi 9.05; transporter); Slc6a3 (pKi 5.09; transporter); NET (pKi 4.98; transporter)
deanol: Slc6a8 (pKi 4.68; transporter)
melphalan: Slc7a5 (pKi 4.26; transporter)
phenylalanine: Slc7a5 (pKi 4.26; transporter)
borofalan (10B): Slc7a5 (substrate; mechanism of action; transporter)
tenapanor: Slc9a3 (pIC50 8.2; transporter)
finasteride: Srd5a1 (pKi 8.17; enzyme); Srd5a2 (pIC50 9.55; enzyme)
pasireotide: Sstr2 (agonist; pEC50 9.07; gpcr)
lanreotide: Sstr5 (agonist; pKi 7.6; gpcr); Sstr2 (agonist; pKi 8.8; gpcr); Sstr3 (agonist; pKi 6.9; gpcr)
octreotide: Sstr5 (pIC50 8.98; gpcr); Sstr2 (agonist; pKi 8.7; gpcr); Sstr3 (agonist; pKi 7.8; gpcr)
levetiracetam: Sv2a (inhibitor; pIC50 6.1; unclassified)
brivaracetam: Sv2a (inhibitor; pIC50 7; unclassified)
octopamine: Taar1 (agonist; pEC50 5.9; gpcr)
levmetamfetamine: Taar1 (pEC50 6.63; gpcr)
hydroxyamfetamine: Taar1 (pEC50 7.3; gpcr)
ozagrel: Tbxas1 (pIC50 6.7; enzyme)
levothyroxine: Thrb (pIC50 7.46; transcription factor)
tiratricol: Thrb (pIC50 9.82; transcription factor)
protirelin: Trhr (pKi 7.7; gpcr); Trhr2 (pKi 8; gpcr)
doconexent: Trpa1 (activator; pEC50 4.4; ion channel)
levomenthol: Trpm8 (activator; pEC50 4.2; ion channel)
thymol: Trpm8 (pEC50 4.28; ion channel); Q4QYD9 (pEC50 4.54; unclassified)
capsaicin: Trpv1 (pKi 5.77; ion channel); Kcna2 (blocker; pKd 4.4; ion channel)
probenecid: Trpv2 (activator; pEC50 4.5; ion channel)
sodium oxybate: Tspan17 (pIC50 5.18; unclassified)
midostaurin: Tuba1a (pKd 5.51; structural)
vandetanib: Tuba1a (pKd 6.32; structural)
gefitinib: Tuba1a (pKd 6.39; structural)
erlotinib: Tuba1a (pKd 6.64; structural)
